GO term: L-tyrosine transmembrane transporter activity
Species: Escherichia coli K-12
Database: Gene Ontology annotations
Description: Enables the transfer of L-tyrosine from one side of a membrane to the other. L-tyrosine is 2-amino-3-(4-hydroxyphenyl)propanoic acid.
Identifier: GO:0005302
Synonyms: L-tyrosine permease activity
Parent terms: is a aromatic amino acid transmembrane transporter activity; is a L-amino acid transmembrane transporter activity
Aspect: molecular function
Evidence codes: IDA direct assay; IMP mutant phenotype

Genes annotated directly (1):
- aroP (aromatic amino acid:H(+) symporter AroP): enables, IDA PMID:4919744; IMP PMID:9150230
